Hendra virus horse/Australia/Hendra/1994: curated Gene Ontology annotations
Source: UniProt-GOA
Evidence codes: EXP inferred from experiment; IDA direct assay; IMP mutant phenotype; IPI physical interaction; ISS sequence or structural similarity

host cell cytoplasm (cellular component, GO:0030430)
- P/V/C (Non-structural protein V): is active in, IDA PMID:29321677

host cell nucleus (cellular component, GO:0042025)
- M (Matrix protein): located in, EXP PMID:24823948
- P/V/C: is active in, IDA PMID:29321677

host cell surface (cellular component, GO:0044228)
- G (Glycoprotein G): part of, IDA PMID:19553334
- F (Fusion glycoprotein F0): part of, IDA PMID:19553334

protein-containing complex (cellular component, GO:0032991)
- P/V/C: part of, IDA PMID:21317293
- N (Nucleoprotein): part of, IDA PMID:21317293

amyloid fibril formation (biological process, GO:1990000)
- P/V/C: involved in, IDA PMID:34572537; involved in, EXP PMID:34572537; involved in, IDA PMID:35055108

intracellular transport of virus (biological process, GO:0075733)
- P/V/C: involved in, IDA PMID:29321677; involved in, IMP PMID:29321677

response to leptomycin B (biological process, GO:1901344)
- P/V/C: involved in, IDA PMID:29321677

symbiont entry into host cell (biological process, GO:0046718)
- F: involved in, EXP PMID:16188974

GTPase activity (molecular function, GO:0003924)
- L (RNA-directed RNA polymerase L): enables, ISS

disordered domain specific binding (molecular function, GO:0097718)
- P/V/C: enables, IPI with UniProtKB:O89339 PMID:21317293
- N: enables, IPI with UniProtKB:O55778 PMID:21317293

importin-alpha family protein binding (molecular function, GO:0061676)
- P/V/C: enables, EXP (has input UniProtKB:P52293) PMID:29321677; enables, IPI with UniProtKB:P52292 PMID:29321677

molecular adaptor activity (molecular function, GO:0060090)
- N: enables, EXP PMID:21317293; enables, EXP PMID:22881220

protein binding (molecular function, GO:0005515)
- P/V/C: enables, IPI with UniProtKB:P11940 PMID:37100772; enables, IPI with UniProtKB:Q16531 PMID:28972216; enables, IPI with UniProtKB:O14980 PMID:29321677
- G: enables, IPI with UniProtKB:P52799 PMID:18488039
- N: enables, IPI with UniProtKB:O55778 PMID:21317293

small GTPase binding (molecular function, GO:0031267)
- P/V/C: enables, EXP (has input UniProtKB:P62826) PMID:29321677; enables, IMP (has input UniProtKB:P62826) PMID:29321677
